Organism: Saccharomyces cerevisiae S288C
Source: Alliance of Genome Resources disease annotations
Evidence codes: IEA electronic annotation

Associated genes (1):
- COX13 (cytochrome c oxidase subunit VIa): implicated via orthology, IEA based on COX6A1 (Hsa), Cox6a1 (Mmu)

Disease: Charcot-Marie-Tooth disease recessive intermediate D
A Charcot-Marie-Tooth disease intermediate type that has material basis in homozygous mutation in the COX6A1 gene on chromosome 12q24.
Identifier: DOID:0110203
Synonyms: autosomal recessive intermediate Charcot-Marie-Tooth disease D; autosomal recessive intermediate Charcot-Marie-Tooth disease type D; CMTRID; COX6A1-RELATED CONDITION; RI-CMT type D
Parent terms: is a Charcot-Marie-Tooth disease intermediate type; is a autosomal recessive disease
